GOMF_HISTONE_CHAPERONE_ACTIVITY
Homo sapiens, MSigDB 2026.2.Hs, GO molecular function

histone chaperone activity

Exact source: GO:0140713

Members (17):
ANP32E APLF ASF1A ASF1B CHAF1A DAXX HIRIP3 IPO9 JDP2 MYD88 NAP1L1 PRDM12 PTMA SMARCAD1 SPTY2D1 SUPT16H VPS72
